IFT80 (Homo sapiens): relations recorded in curated interaction databases

IFT80 interacts with ABTB2 (BioGRID) [PMID 33961781]; APEX1 (BioGRID) [PMID 28986522]; CLUAP1 (IntAct/BioGRID) [PMID 27173435, 29615496]; CORO1A (IntAct/BioGRID) [PMID 26186194, 28514442, 33961781]; DNAJB1 (BioGRID) [PMID 33957083]; FGF8 (IntAct/BioGRID) [PMID 28514442, 33961781]; IFT172 (IntAct/BioGRID) [PMID 27173435]; IFT20 (IntAct/BioGRID) [PMID 27173435, 29615496]; IFT22 (IntAct/BioGRID) [PMID 27173435, 33961781]; IFT25 (IntAct/BioGRID) [PMID 27173435, 35271311]; IFT27 (IntAct/BioGRID) [PMID 27173435, 33961781]; IFT46 (IntAct/BioGRID) [PMID 27173435, 33961781]; IFT52 (IntAct/BioGRID) [PMID 26344197, 27173435]; IFT56 (IntAct/BioGRID) [PMID 27173435]; IFT57 (IntAct/BioGRID) [PMID 26186194, 27173435, 28514442, 33961781]; IFT70A (IntAct/BioGRID) [PMID 27173435, 28514442, 33961781]; IFT70B (IntAct/BioGRID) [PMID 27173435, 28514442, 33961781]; IFT74 (IntAct/BioGRID) [PMID 27173435]; IFT81 (IntAct/BioGRID) [PMID 27173435]; IFT88 (IntAct/BioGRID) [PMID 26344197, 27173435]; KATNIP (IntAct) [PMID 26714646]; KXD1 (BioGRID) [PMID 33961781]; LCA5 (IntAct/BioGRID) [PMID 26638075]; NUDC (IntAct/BioGRID) [PMID 27173435]; PLXNA2 (BioGRID/HPRD) [PMID 12421765].
IFT80 interacts with RECQL4 (BioGRID) [PMID 29229926]; TRAF3IP1 (IntAct/BioGRID) [PMID 27173435]; UBXN10 (BioGRID) [PMID 26389662]; ZUP1 (BioGRID) [PMID 29576527].
IFT80 is in a complex with CLUAP1 (IntAct) [PMID 14681455, 22118932, 23945166, 26498262, 26980730, 29272450]; IFT172 (IntAct/CORUM) [PMID 14681455, 22118932, 23945166, 26498262, 26980730, 29272450]; IFT20 (IntAct/CORUM) [PMID 14681455, 22118932, 23945166, 26498262, 26980730, 29272450]; IFT22 (IntAct/CORUM) [PMID 14681455, 22118932, 23945166, 26498262, 26980730, 29272450]; IFT25 (IntAct/CORUM) [PMID 14681455, 22118932, 23945166, 26498262, 26980730, 29272450]; IFT27 (IntAct/CORUM) [PMID 14681455, 22118932, 23945166, 26498262, 26980730, 29272450]; IFT46 (IntAct/CORUM) [PMID 14681455, 22118932, 23945166, 26498262, 26980730, 29272450]; IFT52 (IntAct/CORUM) [PMID 14681455, 22118932, 23945166, 26498262, 26980730, 29272450]; IFT56 (IntAct/CORUM) [PMID 14681455, 22118932, 23945166, 26498262, 26980730, 29272450]; IFT57 (IntAct/CORUM) [PMID 14681455, 22118932, 23945166, 26498262, 26980730, 29272450]; IFT70B (IntAct/CORUM) [PMID 14681455, 22118932, 23945166, 26498262, 26980730, 29272450]; IFT74 (IntAct/CORUM) [PMID 14681455, 22118932, 23945166, 26498262, 26980730, 29272450]; IFT81 (IntAct/CORUM) [PMID 14681455, 22118932, 23945166, 26498262, 26980730, 29272450]; IFT88 (IntAct/CORUM) [PMID 14681455, 22118932, 23945166, 26498262, 26980730, 29272450]; TRAF3IP1 (IntAct/CORUM) [PMID 14681455, 22118932, 23945166, 26498262, 26980730, 29272450].